Organism: Homo sapiens
Source: Harmonizome dataset GeneRIF Biological Term Annotations
Set type: biological term
Association: gene-biological term associations from literature-supported statements describing functions of genes
Measurement: association by literature curation

Genes (51):
- EDNRB (endothelin receptor type B)
- SHC1 (SHC adaptor protein 1)
- DKK1 (dickkopf Wnt signaling pathway inhibitor 1)
- CHRM1 (cholinergic receptor muscarinic 1)
- MMP2 (matrix metallopeptidase 2)
- KNG1 (kininogen 1)
- CCR8 (C-C motif chemokine receptor 8)
- SP1 (Sp1 transcription factor)
- NOTCH1 (notch receptor 1)
- FCRL3 (Fc receptor like 3)
- PTK2 (protein tyrosine kinase 2)
- CDKN1A (cyclin dependent kinase inhibitor 1A)
- CCN2 (cellular communication network factor 2)
- ATF4 (activating transcription factor 4)
- MAPK1 (mitogen-activated protein kinase 1)
- TNFSF10 (TNF superfamily member 10)
- STAT3 (signal transducer and activator of transcription 3)
- PAK1 (p21 (RAC1) activated kinase 1)
- DUSP1 (dual specificity phosphatase 1)
- ELAVL1 (ELAV like RNA binding protein 1)
- NFKB1 (nuclear factor kappa B subunit 1)
- NAMPT (nicotinamide phosphoribosyltransferase)
- MAPK3 (mitogen-activated protein kinase 3)
- OPRD1 (opioid receptor delta 1)
- PDK4 (pyruvate dehydrogenase kinase 4)
- RRN3 (RNA polymerase I transcription factor RRN3)
- GCM1 (GCM transcription factor 1)
- PDHA1 (pyruvate dehydrogenase E1 subunit alpha 1)
- MMP1 (matrix metallopeptidase 1)
- SMAD7 (SMAD family member 7)
- DUSP10 (dual specificity phosphatase 10)
- GIT1 (GIT ArfGAP 1)
- ERBB2 (erb-b2 receptor tyrosine kinase 2)
- SORBS3 (sorbin and SH3 domain containing 3)
- DUSP16 (dual specificity phosphatase 16)
- TRPV2 (transient receptor potential cation channel subfamily V member 2)
- TNFRSF10B (TNF receptor superfamily member 10b)
- CTHRC1 (collagen triple helix repeat containing 1)
- MAPK14 (mitogen-activated protein kinase 14)
- PDE4B (phosphodiesterase 4B)
- MMP9 (matrix metallopeptidase 9)
- PTGS2 (prostaglandin-endoperoxide synthase 2)
- CEBPB (CCAAT enhancer binding protein beta)
- MYC (MYC proto-oncogene, bHLH transcription factor)
- KISS1R (KISS1 receptor)
- TGFB1 (transforming growth factor beta 1)
- LRP1 (LDL receptor related protein 1)
- POU2F3 (POU class 2 homeobox 3)
- MUC5AC (mucin 5AC, oligomeric mucus/gel-forming)
- GNA15 (G protein subunit alpha 15)
- SOCS3 (suppressor of cytokine signaling 3)

Gene list: erkdependent
